GO term: host-mediated modulation of intestinal microbiota composition
Species: Gallus gallus
Database: Gene Ontology annotations
Description: The biological process involved in maintaining the steady-state number of cells within a population of free-living cells such as the bacteria in the gut.
Identifier: GO:0048874
Synonyms: host-mediated regulation of intestinal microbiota composition
Parent terms: is a homeostasis of number of cells; is a host-mediated perturbation of symbiont process
Aspect: biological process
Evidence codes: IBA biological aspect of ancestor; IEA electronic annotation; ISS sequence or structural similarity

Genes annotated directly (4):
- NAPEPLD (N-acyl phosphatidylethanolamine phospholipase D): involved in, IEA
- LRRC19 (leucine rich repeat containing 19): involved in, IEA
- ST6GALNAC1 (ST6 N-acetylgalactosaminide alpha-2,6-sialyltransferase 1): involved in, IBA; IEA; ISS
- CARD9 (caspase recruitment domain family member 9): involved in, IEA
